POGK (pogo transposable element derived with KRAB domain)
Homo sapiens, ChEA3 tissue library, lymphatic

Content: genes co-expressed with the factor in samples of this tissue

Co-expressed genes (300):
PIK3R4, NPEPPS, COG5, ZNF689, WDR20, NEK4, CRKL, RAD18, OSBPL8, TRAF3, KCTD7, UHMK1, ZNF142, AQR, ZSCAN12, MIEF1, RBM12, LNPEP, FAM217B, ZNF687, UBXN2B, GS1-124K5.12, NCOA3, TRIM68, TMEM184C,
PMS2P1, ZDHHC2, LATS1, VPS4B, ZNF217, RBL1, RNASEL, DUSP18, CSPP1, MSANTD4, PROSER1, SENP1, FYTTD1, KDM5A, NCOA2, PHTF1, SOCS4, OSBPL3, KLF12, ZNF699, TRAPPC11, NUP153, TRAF6, GAPVD1, MORC3,
GPATCH8, DCAF1, AREL1, ANKRD12, ABHD15, ZBED4, ZKSCAN8, TGOLN2, YWHAZ, NSD1, MPP4, PMS2P7, ZBTB34, PIGM, TLR1, POU2F1, SCAF11, RASA2, RAPGEF6, ZNF615, MYNN, ZNF286A, NFYA, SBNO1, HUWE1,
PLCXD2, RELCH, ZNF518B, PIK3CD, PPIP5K2, HMG20A, DOCK10, ARPP19, XYLT1, ZNF585B, PWWP2A, HPS3, DCAF17, COL4A4, DOCK2, STYX, INIP, MTNAP1, NEK1, PHIP, SAMD9, NT5C2, ZNF33A, MED1, EPG5,
XIAP, MARS2, R3HCC1L, LMBRD2, ZNF134, RIMOC1, E2F3, IQGAP1, GSTCD, ZNF41, DCAF7, LIN54, HELZ, NLRC3, ZNF551, RNF34, ZSCAN22, ZC3HAV1, XRN1, BCOR, PAK2, PHF21A, RPRD2, AFG2A, ZMYM1,
PIK3CG, USP38, INTS2, SLC37A1, ANKRD44, ITCH, ZNF827, KICS2, FAM185A, MYCBPAP, DOCK8, BORCS5, PAG1, AMER1, FRS2, GVINP1, BBX, CDC42SE2, ZNF197, SLC36A1, C1GALT1, SMARCC2, ARID4B, FIG4, DDX6,
MAML2, SCLT1, SPG11, RP11-974F13.5, PDS5A, TDP1, ARB2A, CENPC, RASSF5, STK24, RP2, RP11-927P21.7, ADCY7, TBC1D5, WDR7, ZNF106, ZNF624, MTMR4, ADAR, TMEM64, SHPRH, G3BP1, CASP2, SYNRG, FANCF,
BAZ2A, DTX3L, RASSF2, DDHD1, BRD7P4, USP37, RFX7, ZNF81, TAB2, MAVS, ZBTB39, ZNF776, NAA25, NUP50, IREB2, HIC2, CDC23, FBXL4, BICRAL, VPS13B, STK17B, GIT2, SLC38A1, STK10, ARHGAP30,
CEP295, RNF169, MTF1, TASOR, LINS1, ALG9, MRTFA, AP2B1, CFAP157, XPO4, PTCD2, ZNF611, CLOCK, EFCAB3, ASXL2, LCP1, ZNF680, POGLUT1, CDC42SE1, BLTP1, RP11-767N6.2, RABGAP1L, ZNF207, UBE3B, ZNF75D,
ANKRD52, RBL2, KDM4C, TAF1B, CCR6, PIGF, NHLRC2, RBM41, KAT6A, RP11-366M4.11, CDC73, KIF3A, KDM2A, SMC5, HIF1AN, SUSD6, ELF4, ZNF749, DSTYK, POC1B-GALNT4, ZNF597, ACTR8, POLH, CDC7, WDFY2,
PDS5B, RAB11FIP1P1, PRR14L, SPAG1, EMSY, SLC22A15, PHC3, AFG1L, TLR6, PREX1, VIRMA, TASL, SON, TBCCD1, WDR37, TEC, FOXN2, PRIM1, ZNF287, ATF7IP, SOS2, ZNF473, CTD-2583A14.10, INPP5B, PRKDC,
CNOT1, CHST11, TMEM169, TRANK1, TCEANC2, ZNFX1, CRACR2A, MSH3, EXOC8, CYSLTR2, CRLF3, CLASP1, HEATR5B, FBXO34, VCPIP1, ATP7A, SLA, SACM1L, GIMAP2, AMPD3, ZBTB24, AC092881.1, ZNF652, CPSF2, KLHL28
